Cell type: Plasma cell, Intestine, Colorectal Cancer
Species: Homo sapiens
Database: CellMarker 2.0
Cell Ontology: CL:0000786
Papers: Multiregion single-cell sequencing reveals the transcriptional landscape of the immune microenvironment of colorectal cancer. Clinical and translational medicine 2021 (PMID 33463049)
Tissue: Intestine
Condition: Colorectal Cancer

Marker genes (2):
- JCHAIN (joining chain of multimeric IgA and IgM): experiment (PMID 33463049)
- MZB1 (marginal zone B and B1 cell specific protein): experiment (PMID 33463049)
